2,3,4,6-TETRACHLOROPHENOL
Homo sapiens, DSigDB

Evidence: PubChem bioassay activity

Targets (5):
- NR3C1 (nuclear receptor subfamily 3 group C member 1): Potency 48.9722 uM
- AHR (aryl hydrocarbon receptor): AhR Potency (uM) 53.3212 uM
- ESR1 (estrogen receptor 1): Ratio Potency (uM) 32.6758 uM; Potency 33.9541 uM; Potency 68.5896 uM; ER Potency (uM) 68.5896 uM
- PPARG (peroxisome proliferator activated receptor gamma): Potency 17.0174 uM
- NFE2L2 (NFE2 like bZIP transcription factor 2): Potency 33.4915 uM; Ratio Potency (uM) 42.3546 uM
